Organism: Homo sapiens
Source: Rat Genome Database disease ontology annotations
Evidence codes: IDA direct assay; ISO sequence orthology

Genes annotated directly (9):
- AGER (advanced glycosylation end-product specific receptor): treatment, ISO PMID:22217518; ISO PMID:23769041
- C3 (complement C3): treatment, ISO PMID:25122638
- CD40 (CD40 molecule): treatment, ISO PMID:22826618
- CD40LG (CD40 ligand): treatment, ISO PMID:22826618
- F7 (coagulation factor VII): treatment, IDA PMID:12095034
- HMGB1 (high mobility group box 1): treatment, ISO PMID:22217518
- KCNN4 (potassium calcium-activated channel subfamily N member 4): ameliorates, ISO PMID:24312257
- MTOR (mechanistic target of rapamycin kinase): treatment, ISO PMID:23985719
- TNF (tumor necrosis factor): treatment, ISO PMID:24598936

Further genes annotated to more specific terms (20):
- ACO1 (aconitase 1)
- ALB (albumin)
- CCL3 (C-C motif chemokine ligand 3)
- CCN2 (cellular communication network factor 2)
- CLU (clusterin)
- CS (citrate synthase)
- EPAS1 (endothelial PAS domain protein 1)
- F3 (coagulation factor III, tissue factor)
- GLCCI1 (glucocorticoid induced 1)
- HNRNPK (heterogeneous nuclear ribonucleoprotein K)
- MMP3 (matrix metallopeptidase 3)
- MMP7 (matrix metallopeptidase 7)
- PDGFA (platelet derived growth factor subunit A)
- PDGFB (platelet derived growth factor subunit B)
- PDGFD (platelet derived growth factor D)
- PDGFRA (platelet derived growth factor receptor alpha)
- PDGFRB (platelet derived growth factor receptor beta)
- PLAU (plasminogen activator, urokinase)
- PPARG (peroxisome proliferator activated receptor gamma)
- SERPINE1 (serpin family E member 1)

Disease: Chronic Allograft Dysfunction
Chronic and progressive pathophysiological changes associated with solid organ transplantation.
Identifier: DOID:9002153
Synonyms: CAD
Parent terms: is a Reperfusion Injury; is a Transplant Rejection
Child terms with annotated genes: Cardiac Allograft Vasculopathy (3); Chronic Allograft Nephropathy (15); Chronic Lung Allograft Dysfunction (2)
